Gene list: MP:0000692 small spleen
Species: Mus musculus
Database: Enrichr library MGI Mammalian Phenotype 2017
Set type: genes associated with a phenotype

Genes (85):
- Abcc10 (ATP-binding cassette, sub-family C member 10)
- Abcc4 (ATP-binding cassette, sub-family C member 4)
- Acvr2b (activin receptor IIB)
- Ahr (aryl-hydrocarbon receptor)
- Akap13 (A kinase anchor protein 13)
- Alox5 (arachidonate 5-lipoxygenase)
- Alpl (alkaline phosphatase, liver/bone/kidney)
- Asxl1 (ASXL transcriptional regulator 1)
- Atm (ataxia telangiectasia mutated)
- Bcl2 (B cell leukemia/lymphoma 2)
- Bmi1 (Bmi1 proto-oncogene, polycomb ring finger)
- Cacnb4 (calcium channel, voltage-dependent, beta 4 subunit)
- Cdk6 (cyclin dependent kinase 6)
- Cfc1 (cryptic, EGF-CFC family member 1)
- Cited2 (Cbp/p300-interacting transactivator, with Glu/Asp-rich carboxy-terminal domain, 2)
- Col10a1 (collagen, type X, alpha 1)
- Csf1 (colony stimulating factor 1 (macrophage))
- CSHL1
- Ctc1 (CTS telomere maintenance complex component 1)
- Cyp1a1 (cytochrome P450, family 1, subfamily a, polypeptide 1)
- Cyp27b1 (cytochrome P450, family 27, subfamily b, polypeptide 1)
- Dagla (diacylglycerol lipase, alpha)
- Ddost (dolichyl-di-phosphooligosaccharide-protein glycotransferase)
- Ets1 (Ets proto-oncogene 1, transcription factor)
- Fgf23 (fibroblast growth factor 23)
- Foxn1 (forkhead box N1)
- Fxr1 (FMR1 autosomal homolog 1)
- Ghr (growth hormone receptor)
- Glb1 (galactosidase, beta 1)
- Glra1 (glycine receptor, alpha 1 subunit)
- Gpc3 (glypican 3)
- Hells (helicase, lymphoid specific)
- Hhip (Hedgehog-interacting protein)
- Icosl (icos ligand)
- Igfbp2 (insulin-like growth factor binding protein 2)
- Ikbkg (inhibitor of kappaB kinase gamma)
- Il7 (interleukin 7)
- Jak3 (Janus kinase 3)
- Kdm1a (lysine (K)-specific demethylase 1A)
- Kl (klotho)
- Kmt2e (lysine (K)-specific methyltransferase 2E)
- Lhcgr (luteinizing hormone/choriogonadotropin receptor)
- Lig4 (ligase IV, DNA, ATP-dependent)
- Lmna (lamin A)
- Lrfn2 (leucine rich repeat and fibronectin type III domain containing 2)
- Mdc1 (mediator of DNA damage checkpoint 1)
- Msi2 (musashi RNA-binding protein 2)
- Mtor (mechanistic target of rapamycin kinase)
- Mybl1 (Myb proto-oncogene like 1)
- Nfkbia (nuclear factor of kappa light polypeptide gene enhancer in B cells inhibitor, alpha)
- Nkx2-3 (NK2 homeobox 3)
- Nodal (nodal growth differentiation factor)
- Npr2 (natriuretic peptide receptor 2)
- Npy1r (neuropeptide Y receptor Y1)
- Pcgf2 (polycomb group ring finger 2)
- Pdpk1 (3-phosphoinositide dependent protein kinase 1)
- Pfdn1 (prefoldin 1)
- Phf20 (PHD finger protein 20)
- Pik3cd (phosphatidylinositol-4,5-bisphosphate 3-kinase catalytic subunit delta)
- Pitx2 (paired-like homeodomain transcription factor 2)
- Prkdc (protein kinase, DNA activated, catalytic polypeptide)
- Pura (purine rich element binding protein A)
- Rag2 (recombination activating gene 2)
- Rhbdf1 (rhomboid 5 homolog 1)
- Rpl27a (ribosomal protein L27A)
- Runx1 (runt related transcription factor 1)
- Satb1 (special AT-rich sequence binding protein 1)
- Septin5 (septin 5)
- Skida1 (SKI/DACH domain containing 1)
- Slc19a1 (solute carrier family 19 (folate transporter), member 1)
- Slc37a4 (solute carrier family 37 (glucose-6-phosphate transporter), member 4)
- Slc40a1 (solute carrier family 40 (iron-regulated transporter), member 1)
- Smad3 (SMAD family member 3)
- Spink1 (serine peptidase inhibitor, Kazal type 1)
- Sppl2a (signal peptide peptidase like 2A)
- Tgfb1 (transforming growth factor, beta 1)
- Tk1 (thymidine kinase 1)
- Tmem248 (transmembrane protein 248)
- Tnfaip8 (tumor necrosis factor, alpha-induced protein 8)
- Tns3 (tensin 3)
- Tpo (thyroid peroxidase)
- Trp53 (transformation related protein 53)
- Wwox (WW domain-containing oxidoreductase)
- Xrcc6 (X-ray repair cross complementing 6)
- Zeb1 (zinc finger E-box binding homeobox 1)
